Organism: Candida albicans SC5314
Source: Gene Ontology annotations
Aspect: biological process
Evidence codes: IBA biological aspect of ancestor

Genes annotated directly: involved in, IBA (7):
- CAALFM_C102390WA (DNA cross-link repair protein PSO2)
- CAALFM_C202290CA (polynucleotide 3'-phosphatase)
- CAS1 (ATP-dependent DNA helicase)
- LIG4 (DNA ligase (ATP))
- MRE11 (MRX complex nuclease subunit)
- PSO2 (Pso2p)
- YKU80 (ATP-dependent DNA helicase)

Further genes annotated to more specific terms (1):
- CAALFM_C103270WA (putative peptide hydrolase)

GO term: double-strand break repair via nonhomologous end joining
The repair of a double-strand break in DNA in which the two broken ends are rejoined with little or no sequence complementarity. Information at the DNA ends may be lost due to the modification of broken DNA ends. This term covers instances of separate pathways, called classical (or canonical) and alternative nonhomologous end joining (C-NHEJ and A-NHEJ). These in turn may further branch into sub-pathways, but evidence is still unclear.
Identifier: GO:0006303
Synonyms: NHEJ
Parent terms: is a double-strand break repair
Child terms with annotated genes: double-strand break repair via alternative nonhomologous end joining (1)
